PMC7483484-Table 4.Xlsx-String Interactions Down unfilt-Supplementary Table 4 - String Analysis Interactions From Down Regulated Unfiltered Proteins
Homo sapiens, Enrichr library Rummagene signatures

Study: PMC7483484
Set type: gene sets mined from supplementary tables of open-access papers
Resource: https://rummagene.com/

Labelled down (28):
ITIH3 PGLYRP2 CP C4B KLKB1 SERPING1 SERPINA7 APOA2 FBLN1 SERPINA10 C4B_2 F11 PROC C4A SERPINA5 CRISP3 CPN1 AZGP1 ECM1 GPX3 A1BG FN1 C8A F12 C1S
HRG BCHE TF
